Gene set: 18927307-tableS4
Species: Homo sapiens
Database: Harmonizome dataset GeneSigDB Published Gene Signatures
Study: PMID:18927307
Link: http://genesigdb.org/genesigdb/signaturedetail.jsp?signatureId=18927307-tableS4
Set type: PubMedID
Association: gene-PubMedID associations by PubMedID of publication reporting gene signature
Measurement: association by data aggregation

Genes (79):
EXOC4, CUL4A, MCCC2, PTPRG, GART, CREBBP, TPMT, IGHG1, ARID2, SETD5, MYH10, THEM4, TMEM123, KRIT1, ZDHHC21, PAN3, ANKRD28, KHDRBS1, TGFBI, SP1, MBNL1, SCD5, FUS, FTX, SLC30A1,
CXCL12, DENND1B, ARF1, PPP3CA, NSF, IMMP2L, UBE2J2, CCNG2, BCR, DLG1, GLRX3, UBE2E3, POGZ, SMAD3, SMURF1, CEP290, PAM, GK, VTI1A, NCOR1, PAX5, TFCP2, DLC1, YAF2, FAM219A,
ENO1, DCTN2, MIR17HG, RAD51B, TMEM131L, SCAF4, IFITM1, CEP295, XRCC5, PAX7, SNRPA1, CTBP2, WASHC4, TRIB1, FARSB, PLAT, MBP, REPS1, CDH4, MTHFD1L, STK4, TCF7L2, CDON, DDHD1, NUP153,
ARSB, FTO, MALAT1, MDN1
